microRNA set: NSD2
Species: Homo sapiens
Database: miEAA, TransmiR Transcription factors precursor

microRNAs (5):
hsa-mir-4485 hsa-mir-3648-2 hsa-mir-12136 hsa-mir-10396a hsa-mir-663a
